pseudouridylate synthase activity
Candida dubliniensis CD36, Gene Ontology annotations

Catalysis of the reaction: D-ribose 5-phosphate + uracil = H2O + pseudouridine 5'-phosphate.

Identifier: GO:0004730
Synonyms: pseudouridine monophosphate synthase activity; pseudouridine-5'-phosphate glycosidase activity
Parent terms: is a hydro-lyase activity
Aspect: molecular function
Evidence codes: IEA electronic annotation

Genes annotated directly (1):
- CD36_87760 (uncharacterized protein): enables, IEA
